Organism: Dictyostelium discoideum
Source: Gene Ontology annotations
Aspect: cellular component
Evidence codes: IEA electronic annotation

Genes annotated directly (1):
- DDB_G0280119 (hypothetical protein): part of, IEA

GO term: MLL1 complex
A protein complex that can methylate lysine-4 of histone H3. MLL1/MLL is the catalytic methyltransferase subunit, and the complex also contains the core components ASH2L, HCFC1/HCF1 WDR5 and RBBP5.
Identifier: GO:0071339
Parent terms: is a MLL1/2 complex
